Organism: Homo sapiens
Source: Harmonizome dataset PFOCR Pathway Figure Associations 2024
Set type: pathway
Association: protein-pathway associations extracted from figures in published literature
Measurement: association by literature curation

Genes (14):
- ATF4 (activating transcription factor 4)
- BMP2 (bone morphogenetic protein 2)
- EPHB4 (EPH receptor B4)
- FAS (Fas cell surface death receptor)
- FASLG (Fas ligand)
- FOS (Fos proto-oncogene, AP-1 transcription factor subunit)
- JUN (Jun proto-oncogene, AP-1 transcription factor subunit)
- LRP5 (LDL receptor related protein 5)
- NFATC1 (nuclear factor of activated T cells 1)
- RHOA (ras homolog family member A)
- RUNX2 (RUNX family transcription factor 2)
- SMAD1 (SMAD family member 1)
- SMAD4 (SMAD family member 4)
- SYK (spleen associated tyrosine kinase)

Gene list: PMC3035871__F2
Targeting Fas in osteoresorptive disorders (Pathway Figure Optical Character Recognition, )
Study: PMC3035871
Link: https://pfocr.wikipathways.org/figures/PMC3035871__F2.html
